Organism: Homo sapiens
Source: miEAA, GO Annotations indirect mature

microRNAs (11):
- hsa-miR-148a-3p
- hsa-miR-4678
- hsa-miR-3682-3p
- hsa-miR-331-5p
- hsa-miR-1-3p
- hsa-let-7b-5p
- hsa-miR-186-5p
- hsa-miR-26b-5p
- hsa-miR-142-3p
- hsa-miR-20a-5p
- hsa-miR-6793-3p

microRNA set: positive regulation of Wnt protein secretion (GO:0061357)
